# Autosomal dominant adult-onset proximal spinal muscular atrophy

Organism: Homo sapiens
Source: Orphanet rare diseases and associated genes

A rare, genetic, motor neuron disease characterized by adulthood-onset of slowly progressive, proximal muscular weakness with fasciculations, amyotrophy, cramps, and absent/hypoactive reflexes, without bulbar or pyramidal involvement.

Associated genes (1):
- VAPB (VAMP associated protein B and C): disease-causing germline mutation(s), PMID:15372378 PMID:24212516

Identifier: ORPHA:209335
Parent terms: is a Autosomal dominant proximal spinal muscular atrophy
